Organism: Homo sapiens
Source: Harmonizome dataset DISEASES Text-mining Gene-Disease Association Evidence Scores
Set type: disease
Association: gene-disease associations from automated text-mining of biomedical literature
Measurement: association by text-mining

Genes (68):
- HTR3A (5-hydroxytryptamine receptor 3A)
- HTR1A (5-hydroxytryptamine receptor 1A)
- TAC1 (tachykinin precursor 1)
- TACR1 (tachykinin receptor 1)
- AVP (arginine vasopressin)
- FOS (Fos proto-oncogene, AP-1 transcription factor subunit)
- NAPEPLD (N-acyl phosphatidylethanolamine phospholipase D)
- PTPRM (protein tyrosine phosphatase receptor type M)
- SEMG1 (semenogelin 1)
- AQP6 (aquaporin 6)
- POMC (proopiomelanocortin)
- TAS2R38 (taste 2 receptor member 38)
- HRH1 (histamine receptor H1)
- MORF4 (mortality factor 4 (pseudogene))
- SERPINA9 (serpin family A member 9)
- FRY (FRY microtubule binding protein)
- TARBP2 (TARBP2 subunit of RISC loading complex)
- ZBTB7A (zinc finger and BTB domain containing 7A)
- MMP11 (matrix metallopeptidase 11)
- AQP7 (aquaporin 7)
- SHF (Src homology 2 domain containing F)
- MBD1 (methyl-CpG binding domain protein 1)
- PHLPP1 (PH domain and leucine rich repeat protein phosphatase 1)
- KCNQ4 (potassium voltage-gated channel subfamily Q member 4)
- CNR1 (cannabinoid receptor 1)
- CNR2 (cannabinoid receptor 2)
- AP1M2 (adaptor related protein complex 1 subunit mu 2)
- MON1A (MON1 vesicular trafficking associated A)
- MLN (motilin)
- AP2M1 (adaptor related protein complex 2 subunit mu 1)
- TPRG1L (tumor protein p63 regulated 1 like)
- COCH (cochlin)
- FGFR1 (fibroblast growth factor receptor 1)
- KEL (Kell metallo-endopeptidase (Kell blood group))
- FAT1 (FAT atypical cadherin 1)
- MED12 (mediator complex subunit 12)
- AGPS (alkylglycerone phosphate synthase)
- PDSS1 (decaprenyl diphosphate synthase subunit 1)
- NPPA (natriuretic peptide A)
- TSKU (tsukushi, small leucine rich proteoglycan)
- PRDX6 (peroxiredoxin 6)
- CNOT2 (CCR4-NOT transcription complex subunit 2)
- OPRM1 (opioid receptor mu 1)
- WARS1 (tryptophanyl-tRNA synthetase 1)
- NCR3 (natural cytotoxicity triggering receptor 3)
- AQP3 (aquaporin 3 (Gill blood group))
- PPY (pancreatic polypeptide)
- REN (renin)
- BDNF (brain derived neurotrophic factor)
- HDC (histidine decarboxylase)
- VIP (vasoactive intestinal peptide)
- NGF (nerve growth factor)
- GAST (gastrin)
- FUT2 (fucosyltransferase 2 (H blood group))
- LIG3 (DNA ligase 3)
- RNASE2 (ribonuclease A family member 2)
- MCM8 (minichromosome maintenance 8 homologous recombination repair factor)
- ARSH (arylsulfatase family member H)
- AQP2 (aquaporin 2)
- RNF43 (ring finger protein 43)
- LRP5 (LDL receptor related protein 5)
- GAL (galanin and GMAP prepropeptide)
- SMPD1 (sphingomyelin phosphodiesterase 1)
- AIFM1 (apoptosis inducing factor mitochondria associated 1)
- PCLAF (PCNA clamp associated factor)
- NTS (neurotensin)
- CCK (cholecystokinin)
- MGAM (maltase-glucoamylase)

Gene set: motion sickness
OMIM mapping confirmed by DO. [SN]. (Human Disease Ontology, DOID_2951)
